WASF4P
Homo sapiens, miEAA, miRTarBase mature

microRNAs (2):
hsa-miR-124-3p, hsa-miR-335-5p
